Organism: Homo sapiens
Source: TFLink, small- and large-scale evidence (part 2 of 2)

Targets, continued:
RNF115, GALE, CLTCL1, TEDC2, ETAA1, ACSM4, REPIN1, GOLGA4, TMEM248, TRDMT1, YWHAB, SECISBP2L, KYAT1, EIF3G, TMSB10, MICU1, FGF21, SLC25A3, PNPLA8, ETFA, MTIF2, CLPP, SLC5A11, ZNF776, PBX1,
DCAF11, SLC43A1, OTUD5, ADA2, TOR1A, ELAPOR2, ZDHHC3, EIF1AD, CAPN2, P2RY8, EZR, RFX1, C11orf24, COL4A6, RWDD3, PPM1A, ISX, POLA1, RRS1, VPS25, ASPH, PNN, FLII, MKNK1, ORMDL3,
TMEM263, POC1A, SERBP1, RPL13, ZNF292, APTX, ZNF48, FAM124B, TFG, CMSS1, ADPRH, ZNF609, MAGEB2, MAML1, KAT14, NDUFS1, RALGAPB, BMPR1A, VILL, TSHZ1, KCTD5, NSD2, PANK3, STOML2, SNRPB,
PAQR8, UBR7, MIS18BP1, NFAT5, ITGA2B, PLIN3, PRMT7, PRKAB2, PNRC1, P2RY1, BAG1, PMPCB, HMBS, SAXO1, ANKRD45, HOXC9, TES, PSME4, LIMCH1, MOCOS, HOXB9, SP110, TNFRSF21, C5orf34, EEFSEC,
SFPQ, STK10, RAD52, NOL11, MTERF3, CA2, SUMO3, FBXL9P, MSANTD2, TEX10, TAL1, SMIM26, SLC16A13, LZTR1, APEX2, GBP4, POLA2, KCNH1, PTCD1, PLAUR, YKT6, BBS10, STX16-NPEPL1, HPF1, ADD3,
UBAP1, RNF113A, CAST, TNFRSF1A, PSMB3, ZNF395, RMI1, FOXO4, YWHAZ, SEC24B, ELK1, GON7, CEP170, IPPK, ORC1, SGK1, RAC2, RILP, ADHFE1, DYNC1LI1, AIDA, MINPP1, HACD2, GDF5, TSNAX,
GUCD1, VAPA, ZNF554, ZNF148, TCTN3, ENO1, ARHGEF37, E4F1, CSKMT, KLHL5, NMI, METTL23, EIF1AX, ARMH4, CENPM, EIF5A, SFRP5, ZC3H13, CBLL1, IFT70A, MDP1, SZT2, FKBP2, R3HDM4, ATRIP,
ZDHHC14, AP5S1, DCTN1, LYRM7, AMPD3, TARS3, HM13, LRCH3, PIK3CB, SETD1A, SSX2IP, TSC22D4, TBCE, FAM174B, PNPLA4, ECHDC1, NDUFA2, H1-2, BCKDK, APPL2, TRIM8, CLASRP, DRC10, FBH1, SLC1A4,
ITGA9, SF3A1, CIMIP5, ATP23, BICDL1, FOLR3, CDC20, MYADM, COLGALT1, APOOL, SELENOK, HEPH, TMEM164, CCDC106, TRPM4, ZNF638, ZNF217, GALC, ZNF213, CHD1L, ALG14, DUSP13B, RPGR, GAD1, TNNI3,
CCNT1, RTL8A, ENTREP3, GHITM, ALG12, ZMYM3, DGCR6L, MLLT11, KIAA1586, BACH2, BLOC1S1, GABPB2, NDUFS6, NOL10, SEC13, GRWD1, ST8SIA6, UNC13D, NAMPT, JRKL, RER1, ARL8B, HIVEP1, ABCB10, GLIPR1L2,
UBA1, HACE1, PPWD1, MAPK9, EIF4A3, GUSB, LENG1, REPS1, MS4A2, GPRC5B, SPECC1, TMEM250, GNS, PTDSS1, SHLD2, SMYD2, ATPSCKMT, PDE7A, CAPRIN2, RGS10, YTHDC1, AAR2, DHRSX, FH, RBM6,
PQBP1, RELT, MED14, CHD7, TMEM35B, ZNF780B, TAPBP, CASP14, VWA8, PDE6D, DGCR8, NHEJ1, SAPCD2, NOTCH1, CCT8, S100A11, XKR9, HEXIM1, MRPS23, STXBP5, WDR26, SNAP29, SIRT2, SMIM20, UBL7,
CCNI, MEGF8, H2BC26, DSN1, TMEM167B, NDST2, EXO5, FCRLB, LRRCC1, SOHLH2, ACRBP, KRTAP2-3, CNST, SLC22A5, PDIK1L, DNAAF10, CDC50A, DDX19B, PAN2, OTUD3, COX11, RNASEK, VPS51, CREBRF, EIF3D,
ABCF1, WDR86, SRGAP1, PISD, CMC1, NVL, N4BP2, CLN3, AKNAD1, ATP6V0D1, PGAM5, NAGLU, FLVCR2, PCF11, VMA22, ATG4C, NCKAP1, ZNF627, ZC3HAV1, NPAT, ASPSCR1, MRPS18B, SLC35A4, MAPKBP1, EHMT2,
RHEB, UTP25, COX7C, AKIRIN2, NOXO1, COL23A1, COLEC11, HTRA2, COX10, SEC62, WIPI1, WIPF2, MPND, TUFM, MIB2, FAM193B, LETM1, ZNF670, SIN3B, SLC25A38, ZNF260, GNPAT, NUP42, ARRDC2, VASP,
FBXL14, SLC2A3, MNAT1, LPIN3, AEN, TRIM35, MACROH2A1, PIGF, CTDSP1, RNF182, PPP6R1, UTP15, SNRPC, KLF6, DBP, BCAT2, ANXA6, BTBD8, MISO1, FUNDC1, ACY1, SETD2, C9orf72, TPM1, MRPL21,
PBRM1, GNA13, LOC402624, DMAP1, DCUN1D5, NR1D2, GGCX, LGALS3BP, RBM19, SFSWAP, TMEM65, XBP1, CEP135, ART4, MSH3, SLC25A19, HADHA, TBC1D13, ANKS1A, UBR1, IRAK1BP1, RPS24, PLEKHA3, EPB42, APOC1,
RBM33, TOP3B, SOWAHD, CDKL4, CA1, ZNF621, PIK3R1, IL15RA, EXOSC9, PATZ1, MDM4, C15orf40, ZNF485, PRPF8, DNAJC25, IFRD1, SLC6A13, FBXL8, ECH1, POLK, MIGA1, PPP6R2, EXTL2, WASHC5, USP27X,
NSL1, MISFA, R3HDM1, RABEPK, RFC5, PET117, MED8, GGCT, MYCBP2, PSKH1, ITM2C, PPID, PGS1, AQR, SWSAP1, TNPO2, PPIL3, RCE1, NDOR1, REXO5, NAB2, DDX55, ACBD3, SRP72, ACTR2,
TFRC, SP3, RENBP, TPGS2, RINT1, NAGA, CHMP5, NAT10, REEP5, RDX, KCTD10, CARD9, AURKAIP1, GCFC2, SMIM15, INPP5B, SKA2, ARFRP1, IDI1, DST, NKAPD1, ZNF414, SGTA, MLH3, ACTR3,
DNAJC25-GNG10, IQGAP2, TRAF7, TTI2, GCSAM, SMIM11B, ACBD5, ATP6V1D, PTGR3, SLC26A2, RETSAT, OAS3, E2F1, ACP2, PURA, PER1, ADM, G3BP1, DOK1, CLUH, UROD, SLC16A5, NCBP2AS2, MGST2, MARCHF2,
ARFGEF1, PKLR, NEMP2, EIF4G3, ZNF821, FLVCR1, MRPL58, AP2A1, STUB1, SOD2, BKGD, PLAGL1, EFHC1, SDHD, TMEM203, C8G, MRPL51, PPFIA4, TBCC, APPBP2, GCDH, PPP4R3A, FEN1, RRP36, PRDM4,
CREM, KCNQ5, BATF2, ZNF620, CCND1, COX17, TMEM44, TSC22D1, RIPOR3, RFC1, PRADC1, RNF6, CKLF, TFEB, ANKRD40, EXO1, DPP3, TSSC4, CPSF2, KIF5A, EEF2K, CTNS, DHDDS, TACC3, GANC,
STRBP, FN3K, ZNF561, RYR1, BET1L, ETF1, OAZ1, FANCI, HRAS, NCAPG, STARD6, MTPN, CTDSPL2, HS2ST1, SMC2, GYG1, TAB1, NSMAF, EPB41L5, WT1, PPP2R5B, ABHD15, WSB2, EIF2S3, E2F7,
ZNF649, ACSL3, FBXO38, SMIM8, MAEA, ZNF768, SF3A3, TMEM247, SLC39A11, TMEM168, ZNF397, GNAQ, NDUFB9, THBD, JKAMP, TBC1D10C, HRC, DDIT4, TMBIM1, SPRR2A, COG1, JADE3, MAZ, MTX2, CWC15,
ARHGEF6, BCL2L13, L2HGDH, H1-4, WDR75, PEX5L, KDM5C, BCAP29, SIRT4, MED4, SLC35B2, SF3B1, CHRAC1, PGLS, IST1, CYB5R3, METTL8, ADPRHL1, PKD1L2, ST6GAL1, ARPC1A, GPD2, SLC31A1, HMGB2, AP1M1,
PCDH1, ABCD4, ARHGEF12, ZCWPW1, PLEKHA5, BMS1, ERVK3-1, AFTPH, MBOAT4, MEF2B, ZFYVE26, IL17RC, IL20RB, TRIM14, PC, ZNF511, PROX2, RRAGC, EIF2A, NDE1, AFF4, RCC1L, MGST3, MYO5B, FDX1,
TTLL12, ANXA2R, CD33, NAF1, ARRB2, CD59, RNF216, SLCO3A1, NEU1, HSPD1, ZNF70, FDXR, SDCCAG8, NUMBL, ELF2, APOLD1, ASAP2, ATG9A, FRAT2, ZNF786, DDX39A, FBXW7, HKDC1, SNRNP70, DCAF8,
MMP19, ASNS, PLTP, PAQR3, ARSD, NRF1, TNFRSF10C, RPS23, RABGEF1, MMUT, NSMCE1, PBLD, MTERF1, ARID1B, ZCCHC4, NDUFAF4, RPRD1B, GCK, HPX, COPG2, DIPK2A, FOXL2NB, ASXL2, NOXA1, RNF145,
PAXBP1, GNPNAT1, C2CD5, ZNF844, CISD2, TRAPPC14, C11orf98, USP34, RPS17, ANKRD13A, RPS6KA5, MRPS5, ADAM8, RWDD1, SRM, VPS4B, YOD1, ZNF688, ATG4D, HIVEP3, TM2D2, AAK1, SEC22C, RB1, VPS54,
MTCL2, TTC13, DNAAF5, MBD5, SLC29A1, POLE4, FADS2, GAB3, LMTK2, NDUFAF5, KAT5, UFSP2, ZFP69B, SCIN, TCF3, KIAA0232, ATP5PF, CC2D2B, GALK2, CEP63, ING4, PRKAB1, RPS6KC1, ACVR2B, ARID4A,
HTATSF1, COL4A5, ALS2, RAB21, ZNF300, REEP6, ZNF280D, RPA3, RPL36A-HNRNPH2, RBM48, MAP2K1, RPL31, ISCA2, CREBBP, FNIP1, GALNT7, SCMH1, RAB11FIP1, BICD2, RRM2B, TP53BP2, UGT2A3, H2BC17, TBC1D17, ZNF441,
ZKSCAN2, MDGA1, EIF3B, ACY3, ZNF117, DNAJC30, ZNF224, OR52B6, CEP43, ZNF318, CREB3L4, TRIM58, DOCK2, SERGEF, GET1, TMEM145, MRPS16, EMC2, BCAP31, HERPUD1, FBXO4, MAJIN, KRABD3, OSGEP, CHAMP1,
THSD8, CCDC174, ACTR3C, SLC35A2, NCOA4, POLD3, SPOP, ALAD, GSK3B, MAP1A, AOC1, LRRC42, C20orf141, HID1, SYTL1, HARS2, TGFBR3, SLC3A2, DLD, MSANTD3, ANKRD34A, C14orf119, TMEM128, C6orf62, ACVRL1,
ZCCHC9, BCKDHA, RPL15, MLKL, DISP3, PNMA8A, ATP5F1E, PRELID2, VEZT, NPHP4, MEIG1, KRT18, SNRPF, WDHD1, SATB2, PRKAR2B, ARHGAP24, AKR7A2, EID1, UBL4A, MDK, DEPP1, EEF1AKMT4-ECE2, ATP5IF1, TP53INP2,
BCLAF1, NFS1, ANKRD28, PDS5B, CCDC25, RPL36A, PARN, PYGO2, KCTD14, RNFT2, IFNAR2, PIK3R3, KIF2A, TRAPPC3, LRWD1, KCNJ6, LUC7L3, ZNF225, MIOS, COPS7A, PLEKHG2, IGF2BP2, PDSS2, PRR14L, UNK,
TMEM63B, MEF2A, AGO2, ZPR1, NABP2, AAAS, TRAF4, HOOK3, ATP5MC2, SETD9, CBX8, PDZD8, WDR25, TOMM40, IGF2BP3, NR1H2, ZNF17, CD3D, NKTR, MTMR14, MZF1, MFAP3L, PDCD10, SRXN1, SRSF2,
GMNN, OST4, SH2B3, FGD1, SACK1F, IFT54, GTF2E1, CCNC, ST7, PPT2, BAZ1B, SLC19A2, FBXL18, CASKIN2, ANKRA2, CPXM1, SET, DIAPH1, L3MBTL1, HBEGF, STK25, EPC1, CC2D1B, CAND2, KIAA0586,
RITA1, POLR1D, MECR, DBI, TMED2, TVP23B, STX2, CEP120, FBL, ERLEC1, LAMP1, TLE2, B3GALT4, GMPR, CCDC83, PDE8A, SLC35E1, ARL4D, YY1, KLF13, TBL1X, SPAG5, SRCAP, ALMS1, IKZF4,
JAG2, CLHC1, FANCB, ISYNA1, PHLPP1, EPHB4, RPL22, SEC14L5, CWC27, GIPR, KLHL29, TRAJ7, RMDN1, QDPR, WDFY2, AHCYL2, SFI1, NDRG3, LARP1B, GGA2, URB2, LACTB2, LTV1, KCND1, ZNF184,
CS, TCF19, TLK1, RAB4A, FZD9, EPCAM, ARL2, NUTF2, SLC26A4, HCCS, RNASEL, NDUFAF6, SOX12, RAVER1, HEMGN, ARFIP1, PFDN5, SOCS2, STAU2, BIVM, SART3, ADAR, BICRAL, ESYT2, UCKL1,
GZMM, PKDCC, TENT4A, YTHDF3, HBP1, CTSH, GYPB, RDH10, ETS2, COPA, CORO2A, AP4M1, ZBTB10, ZSCAN29, EI24, ABITRAM, RSAD1, APLF, RHOG, MPZL1, TCP1, BAP1, WTAP, ANAPC7, OR2AG2,
LETMD1, RNF139, MARCHF3, DYNC2I2, RUSC2, NDC80, LRRC24, PLS1, ALG6, CLIC4, DACT3, TRADD, CYTH4, ESCO1, MESP2, CNOT7, PVR, TMED9, TEX2, MYMX, CSNK1G1, ANTKMT, CDC73, TTPAL, IBTK,
GHDC, TSEN34, DET1, REXO4, RCC1, ANGEL2, PAFAH2, EOGT, EFHB, ATP6AP1L, DMRTC2, FAM43A, PEX6, MRPS15, GINM1, CSTF3, TRIP10, ELMOD2, RHBDF1, MLLT1, ZNF436, NDRG4, WDR7, SNRPD1, HMGA1,
VRK3, NAT9, GCSH, SRSF9, MRPL18, SHBG, TAF6, ZFP36L1, IFITM3, CFAP107, RND2, SEPTIN11, CPPED1, MAPT, TAF3, ERC1, XPO5, IRAK2, FAM111A, HAUS5, SPIN4, NFYA, CCHCR1, SLU7, PHKA2,
AMN1, NEDD4L, ATG16L1, NCR3LG1, CATSPERD, MORC3, COIL, BAD, GET4, VGF, HOXB2, RTL10, BTBD1, NDUFC2-KCTD14, FLAD1, FRS2, TERF1, FAM234B, WDR24, TM2D3, CDK19, VAMP7, COTL1, ATPAF1, TIMM10B,
PHF7, CTNNA2, IFT172, TASP1, PPP3CB, SNAI3, COX20, GNL1, CACNA1C, RAB1A, NUCKS1, PLEKHH3, CARS1, ZNF891, FRRS1, MSH5, EIF2AK4, DRG1, AURKA, KLF11, ZRANB2, CSTF2T, MFAP3, CBLN3, MEPCE,
PTBP1, COG3, RBM8A, SAT1, GATA1, SLC35E3, TXNDC12, DNAL4, RSRC1, PARP2, ACSM1, ECI1, HIP1, ZNF317, C2orf69, WARS2, HAPSTR1, EMSY, CASK, CDHR1, COQ10A, DHX40, NAA16, SMAD7, CMPK2,
INPP5A, ATF6, CCNT2, EIF2D, GMEB1, ZNF692, SPTY2D1, KIFBP, ZNF227, HSPA9, YARS1, GUK1, PDF, TUBA4A, NUDCD2, DNAJA2, MBOAT2, GAREM1, TICAM2, LBR, EWSR1, LIMA1, NAGPA, ZBED6, ZFYVE1,
MYL12B, TRAJ6, CGRRF1, RNF214, TRA2B, EXOC1, APBA3, MRFAP1L1, RADIL, CAPRIN1, ELF1, ISLR2, ZNF671, EXOC3L2, NUCB1, LLPH, PEX1, CDK5RAP1, CDK12, CGGBP1, PLEKHB2, NANOS3, LIN7B, PPHLN1, N4BP2L2,
NHLRC2, TSPAN10, BAZ2B, POLR1B, FNDC3B, ZNF862, ODAD1, LYVE1, USP24, F8, DALRD3, RNPEPL1, WDR74, TEPSIN, SFXN4, REST, RNASE7, MORN1, NDUFAF7, HEATR1, SH3GLB1, CLPB, MOCS2, EPSTI1, COL9A2,
DLL1, ABCA5, ZNF460, PAGR1, HEXIM2, H3C1, MAP1B, SCARB2, EGF, EXT1, SCLY, RPL27, THAP12, DYRK3, VPS37B, SCAF1, G2E3, NDEL1, MYNN, S100A2, METTL15, RALY, MTREX, ENTPD4, ZNF669,
DENND6A, TAF4, RFFL, PIGZ, UBE2T, IMP4, OAT, UBA52, BCAR3, SLC34A1, LRRC14, BRAP, KRR1, DEDD2, SPI1, RRAGA, OVCA2, C7orf25, ATP7A, ZSWIM7, MET, PSMA4, TWF2, KDM8, ENTPD6,
SORT1, TMEM186, LAPTM4A, MCM4, PDZK1, GEMIN6, HES1, CDK5RAP2, C1orf174, ZKSCAN1, ALOX5, ARID2, DHODH, PBX2, HDAC3, PPP1R12B, SNAP47, NCBP1, DCAF7, VPS33A, RNF149, ZC3H11A, HPS3, ATG13, UBE2I,
ATG16L2, PHF21A, CECR2, LNX2, PIH1D2, MRPL1, CENPW, YIPF4, DMBX1, ACAD10, IMPA2, SMARCB1, SMIM14, COG8, TMUB2, NOSTRIN, ARIH2, PIF1, CCDC138, EIF2B5, CENPQ, TMEM198, USP22, VPS37A, FAR1,
TAS2R14, SAFB, PUSL1, SDHC, RAB30, WDR82, RNF141, FLOT2, FASTK, DNAI4, GAA, TTI1, PTGR1, SEPTIN1, PROS1, CEP95, FEM1C, NEK2, ZSWIM6, TMEM91, SPTBN4, TSPAN32, NCAPH2, HECTD1, CHPF2,
DRG2, TRMT112, PCYT1A, FBXO45, SAV1, SERINC3, SPTA1, LYRM9, DRAP1, PFKFB2, MCM9, C8orf88, ZBTB14, KPNA5, CCDC148, ZMYM4, LARP7, ADAT2, CPEB2, CFAP221, LYRM2, CRYZL1, SIPA1, SIAH2, CRYL1,
ZNF221, GOSR1, TALDO1, METTL13, AIFM2, ZCWPW2, ZNF547, RPP14, TNNI3K, ABI2, RTN4RL2, RILPL2, COA1, UAP1L1, CPEB3, TBC1D14, BRF2, GIT2, HNRNPD, CEP152, GPAT4, PCOLCE, COL6A5, TFAP2A, TNIP2,
ACTB, UNC79, MBNL1, CFAP68, DEF6, ZC3H14, DNMT3B, ZNF34, EFEMP2, MRPS31, PPP1R3B, TSC1, IGF1R, ANTXR2, PNO1, HROB, TUBB2A, GNAS, SLC13A3, APOL4, APC2, PIGK, EPB41L4B, SNX3, CD276,
HMX3, SPATA31H1, HGSNAT, KDM4B, CCNP, SDF2L1, CNOT2, PCGF2, ADI1, DOCK8, VIRMA, ARID4B, PRRG2, SASS6, SUMF1, SYPL1, NSUN6, RPN2, KLHL6, CFAP418, FOXO6, PITPNA, UBE2G2, CDKN2C, RPS14,
DZIP3, RARS2, METAP1, SSC5D, ZNF736, ISG20, PGRMC2, ADRA2B, LRFN4, SURF6, LSR, PMCH, NMRAL1, TIPIN, RAB33B, ACSL4, ABT1, STN1, GTF2F2, YPEL5, SMG7, ZNF277, TMEM242, CCRL2, TMC6,
FOS, DENND5A, TBX18, ARHGEF2, GFI1B, CCDC91, CSNK1G3, CBFA2T3, TSTD2, IRF2, AKR1C1, KCMF1, CXCL8, TRAPPC12, MPP1, MIER1, TCP11L2, MBOAT7, PRKD2, EFCAB11, KHDRBS1, PSMD13, NBEAL2, POGK, FAM174C,
ZNF564, ELAC1, KIF22, COMMD9, FNIP2, CKS2, RPS8, LEMD2, FBXO48, BAG6, PPA2, MFAP1, PDZD2, CENPE, HDGF, POU3F2, GPR19, CLCC1, ACOX1, FHL2, TONSL, TACO1, RNMT, KDM1A, SRF,
ASAH1, FNBP1L, SNX21, OAF, ORC6, ADAMTS3, RICTOR, IZUMO1, DPP9, RTTN, ZNF555, MTOR, CSNK1A1, UQCC6, CASP8, BTAF1, SPATA2L, BCL2, ZNF253, POLR3GL, ABCA2, UBE2W, MAN1A2, LDLRAP1, MRPS27,
PRSS16, MRRF, CCNL2, SPRYD4, PPP1R3D, HNRNPLL, YIF1B, KLHDC8A, STAM2, AHCYL1, DHRS12, DCTN2, PIM2, ZNF195, PRKCA, C21orf58, KRT3, SLIT3, KPNA6, IQCN, ZFAND5, C2orf68, XPO4, SLC49A4, DNAJC12,
TTC5, FAM168A, KLHL23, C16orf46, MAP4, DNAJA1, ANP32E, AARSD1, BMF, HNRNPUL2-BSCL2, ACTL6B, CPQ, NPL, CASC3, GAS2L1, KCTD9, HSPH1, CREB1, LRPPRC, RPL6, IL23R, PSMD8, DUSP19, GALNT10, CHST12,
PARP4, ASPM, SERTAD2, LCN8, HARBI1, TBCD, VPS13B, POLR2K, TMOD3, ZNF212, KMT5B, MINDY2, SUGCT, TTC21A, ENAH, SIGLECL1, FBXW8, PDCL2, SLC29A2, SPEG, TCAF1, MTTP, HCFC1, FBXW2, NEURL2,
BRPF3, PPP2R3B, SH2B1, TIMM10, DNAJC24, CYB5D1, HEATR5A, LCLAT1, ITGA5, ELP4, RPL11, ZNF311, ARHGAP22, ZNF202, WASF1, TADA1, CD22, PPFIA1, TSC22D2, RUSF1, TAF2, NFIB, CENPP, RPF2, UQCRH,
KRT77, DCAF13, IVNS1ABP, RWDD2B, ANKRD13C-DT, SFT2D1, CLCN2, SLC17A5, H2BC21, TIGD4, TRMT2A, UBE2K, WDR44, RSBN1, RNF227, PPP1R14B, HDAC1, C14orf93, SRFBP1, P4HA1, ZNF93, UBE3C, ELN, FYCO1, TNS1,
RBM23, TFCP2, ZGPAT, UTP3, USP49, NDUFB6, M6PR, CDC20B, CEP76, KIF1B, LYN, VAC14, NRBF2, SRP9, TYMS, MPDU1, CLIP1, CPNE1, BTBD2, FIBP, LDLR, LEO1, PIGG, THUMPD3, ZNF521,
PIGA, NUP37, IDH3B, PRKD1, GDF2, HNRNPDL, AMACR, PTGES3, PIP5K1B, SIK2, C8orf76, PYCR2, NOM1, ZSCAN31, ZIC2, LAMTOR2, SAMD4B, ACYP2, RNF7, SLC17A7, SLC25A1, TIMP1, TTC1, CCDC3, KIF23,
MRPL39, FABP6, AARS1, OTUD7B, PLEKHF2, WDR48, JADE1, PIGBOS1, ING3, UBE2B, FRMD8, LPCAT3, MCTS1, DXO, RPL36AL, TOR4A, CYB561, EIF2S1, TMA16, MRPL55, SPOCD1, ATP2C1, ZNF25, TNFAIP3, ARMCX6,
PGP, N4BP3, LTBP1, NADK, INSRR, MAP1LC3B2, RANGAP1, GEMIN8, SORBS1, FAM241B, SERAC1, RPL7A, SNN, GRAP2, MRM1, GPCPD1, IMPDH1, CDC7, NHLRC4, RBM4B, UFSP1, ENDOD1, H1-10, THRB, SGSM1,
UBE2H, LRRC27, NQO2, ASAP3, AGTPBP1, CBX2, PHF6, RIOK2, PRICKLE3, MFN1, EEPD1, VGLL4, LAS1L, RSPH3, EIF4H, SCAMP5, NUDT19, PCSK4, PTPRF, IQCB1, ZFP92, RASAL1, RCL1, PTPN23, ATP6V1G2-DDX39B,
ZC3H18, RASA1, RNASEK-C17orf49, FBXO36, SEC23IP, TELO2, ZNF32, SPTSSA, FAM78A, DYSF, DAP, RPA2, CRYZ, JMJD6, SNX15, BAK1, NUS1, CLVS1, PPP1R18, NDUFS7, UQCC1, MIX23, DSTN, NOL7, ZNF510,
CLP1, BNIP3, MPV17, FARS2, BANF1, ARHGAP25, ETFBKMT, IKBIP, MUC1, LIG4, RPL3L, IRGQ, ATP6V0E1, PDCD11, PLAT, SUCLA2, VRTN, MAN2A2, RPS7, C21orf91, PLAU, ATP5ME, MDN1, SLC25A4, DPPA2,
HBD, PTPRH, TCP11L1, LUC7L2, UBE2J2, SEC16A, KRTAP2-4, SDR39U1, SLC6A8, EIF4ENIF1, PPIA, LDB1, SCRIB, SKIDA1, MAD2L2, EIF2B3, HDAC4, GALNT12, ARPC5, PGAP4, GAN, RNFT1, POFUT1, ZNF652, PIK3IP1,
LLGL1, RBBP4, TOMM5, IRS2, TFE3, RPS28, NECTIN1, WNT2B, ARL6IP1, KCNMB2, TAF1, UBE2Q2, COMMD1, AP5B1, CNKSR3, PPCDC, RGS20, PPP6C, BROX, STAT2, PLPP6, MBTPS2, CYP20A1, RUNX1T1, KMT5A,
CIP2A, DOCK4, IPO11, RPL23A, PAXX, PPP2R5C, ARSK, PDLIM7, MIPOL1, RPL39, RBM27, SLC35D4, BRPF1, CCAR2, SPAG7, EXD2, DECR2, RNF187, FZD7, XXYLT1, PHYHIP, EIF3K, ZRSR2, SEC61B, POLR3C,
ZNF580, MCM10, MYL6, NADK2, SMIM29, MRPL57, SBNO1, COL4A2, RNF41, TMEM87B, TTC21B, WRAP73, SCAMP3, RALGDS, TINF2, PCNX3, PSME3, LAMTOR5, BAP18, GPR155, ZSCAN5A, ZNF174, CIPC, ESF1, RNF20,
ZBTB21, CRIPAK, TMEM212, UBE2S, RNF213, GABARAP, WAC, MBD4, YBX2, RAB23, CPSF3, SPCS3, POLR2C, DAND5, TSEN15, STC2, MKRN3, E2F4, SMYD3, FTCD, ERAP1, MFSD12, C4orf33, ANK1, FRA10AC1,
ATOX1, APBA2, SKIC3, CYP4F3, TSPAN17, CYP17A1, YPEL4, CD70, CHCT1, NIPBL, RANBP2, CCDC82, CDKL1, WSB1, SLC39A7, TTC17, KCTD3, ITPRID2, ANPEP, TRAM1, PPM1E, TIAL1, PIN4, TNFRSF10B, H2BC14,
BCL2L1, RNF146, ADPRS, COX5A, P3H1, PLAG1, MRPL44, NXT1, CENPA, TTC14, PALB2, TLR5, MAML3, NEIL3, TRIM69, SLC22A4, SOAT1, RELA, TEAD4, SP8, ZEB2, NCAPG2, ABHD17B, MARCHF8, DCP2,
UBALD2, GFUS, TAF7, TCEA1, MIPEP, EVI2B, KLK11, GNL2, HUS1B, CCNH, ZNF586, PSRC1, TTLL4, OGFOD1, OPTN, LMBR1, NPIPB2, AUP1, RAG1, UBE2F-SCLY, ELL2, NCAPH, ZC3H11D, HOMER1, PIM1,
QKI, BNIP3L, PLD6, VEGFA, UBE2Z, SUOX, USP14, DPH6, NUDT16L1, LYPLA1, DYNC2I1, DNAJC21, POC1B-GALNT4, ZNF780A, SLC40A1, PAPSS2, CORO1A, RFT1, ASF1A, FERRY3, CSGALNACT2, PARP1, FNBP1, DNAJC3, ZBTB18,
UTP23, APEX1, HNRNPA0, TMEM64, TMEM268, SLCO2B1, FKSG49, MARCHF5, SAAL1, CAMTA1, ZNF490, TRMT61B, MIGA2, MIMS1, CCDC90B, VCL, ESRRA, PGK1, TRAM2, CPSF1, SIKE1, MORC1, CD58, CYSRT1, PACC1,
ZNF16, TRIM4, TATDN3, PLAAT4, MSANTD4, PIP4P1, PSPC1, NUDT9, MTG2, GPN2, RSL1D1, SPRED1, ARFGAP1, TCF12, PIR, ZMAT1, KMO, ZNF343, MAPRE1, ZNF787, DCUN1D3, DNAJC2, TRAPPC6A, HPS6, IPO4,
METTL9, SEC24C, EDC4, PHIP, SLC26A8, APMAP, FIZ1, TRIM39, MTSS2, ZBTB38, DNAJC19, LYRM1, CDC14B, FYRD1, PIH1D1, EIF3J, EMC9, DNAJB2, C9orf85, POFUT3, CREBL2, ASIC4, GSTP1, ZNF843, ZNF398,
INO80D, PHKG2, LAMB1, ALOXE3, RGS12, TPMT, CCDC88B, PTPRC, ZNF428, H2AC25, FCGRT, PRDM2, XRRA1, SLC12A6, MARCKS, PGM2L1, ID1, ATP6V0C, VPS13A, SRSF11, TMEM255B, DUSP1, FAM13A, VARS2, PPIF,
ZBTB17, STX7, S100Z, CCDC159, MFSD6, BTBD10, UPF3A, GTPBP8, POP4, RNF121, TOGARAM1, SLC48A1, ZNF846, CFAP20, SMARCAD1, ERMP1, IPO8, SRSF1, C1orf52, ICAM4, BIVM-ERCC5, CUL9, PIKFYVE, UBE2O, SANBR,
PAQR4, HASPIN, NECTIN2, EIF2AK3, AAMDC, TRIB2, TBL1XR1, NELFE, MRPL30, STOML1, EXOC3L4, EHBP1, C18orf32, LEMD3, AKR1B1, EIF4A2, GTPBP4, SLC24A1, SMU1, LZTS3, BCAS4, HAUS2, CD72, CD46, DDX54,
HAUS3, HAPLN3, ARL8A, PRR16, ZNF791, ZNF3, ARL15, TP53INP1, SH3GL1, BRD9, IL17RA, TOMM70, SHF, FRYL, GCAT, DNAJC16, ZNF431, ZZZ3, ARG2, ENDOG, FSTL3, MESD, DNAJC8, KRCC1, IDH3A,
CKB, BMPR2, CACNB1, TRAF6, TCF7L2, CENPC, SCN9A, THOC6, CNOT11, TLCD4-RWDD3, LMBRD1, TAF1D, MEGF11, SPATA20, RPS3, NME1, HAX1, PMS2, ZBTB35, LOC112694756, MRPS35, IMPACT, HMGN5, SRRM5, PHTF1,
FIMP1, GHRL, TEN1, CISH, GDPD5, TBC1D4, INPP5K, USO1, AGK, TRIM41, NRAS, MEMO1, TRIOBP, STAU1, SF3A2, FBXO28, EHD4, GXYLT1, TMEM184C, ETV3, DDX23, IL18R1, EEF1AKMT2, EXTL3, SMAD2,
TLE3, B3GAT3, MRPS33, CYB5R4, CDKN2AIP, TSLIG3B, CSTF1, ERGIC2, RFC2, ARHGEF1, HEY2, PDCD7, THAP5, WNK1, TRA2A, EIF4A1, SNX18, CRLF1, NFE2, SLF2, LAMTOR4, PEAK1, FZR1, SMAD6, CCL24,
ZNF599, PRRC2A, PRPF40A, DMPK, ABCF3, SHB, PRDM1, TDG, SLX9, CCT6B, ADAM17, ITPKA, ATL1, RPL35A, RPS19, SPRR2D, TNFRSF10A, RNF144A, ITGB3BP, TIMM44, CCDC85C, GLRX5, DTWD2, SAMD4A, RRM2,
TASOR2, PKNOX1, USP25, ADAMTSL5, METTL21A, RSRC2, MED29, GNB2, EMC3, SPTLC1, JUN, CHPT1, UBLCP1, PTBP3, RPS6, GTF2IRD2, NCOR2, ZNF581, EFTUD2, EXT2, SELENOO, RANBP9, INTS15, DENND4B, PIGX,
PLAAT3, MAP3K20, PKIB, CITED4, INTS14, ZFYVE16, NANP, GMPS, TMEM259, NKAIN1, PCCA, SYCE2, TSLIG3C, RCOR2, UBE3D, GRK5, MEAF6, IPO13, MYCL, MEF2C, METTL14, ERP29, LMO4, DHX16, AGFG2,
HMCES, PFDN4, ZCCHC8, ISCU, SELENOW, KLK2, PTPN2, UBE2N, ISCA1, ZNF761, KDM2A, RCSD1, BCL3, CA3, SEL1L3, AQP6, AKR1C2, NBAS, TK1, SNX25, NUDT5, IRF7, MRM3, ATP5MK, TSPYL4,
BICD1, TNPO1, TOMM7, MYH9, PTPN9, RBM3, MYBPC2, MCRIP1, IKZF5, TIMM17A, SUGP2, MYO6, HPCA, ZCCHC10, TAF1C, PLPPR3, PAAT, POLM, TBCEL, SLC25A30, KIF21A, GLI1, RPL27A, ZC2HC1C, CHAC2,
DNLZ, HCFC1R1, AREG, FZD5, CANX, ELOVL5, FKBP14, ZNF236, CLTC, EIF5, TBXA2R, IRF6, ZFP37, MRPS30, HSPA1A, NBEAL1, RBM14, URGCP, EP400P1, ATP8B4, ADIPOR1, VEPH1, B3GNT3, BCOR, ANLN,
KNTC1, TPP2, ZNF425, FAM24B, TNFSF9, AKAP1, ATF7-NPFF, TTC27, BAX, SCFD2, KCNRG, TMEM70, RECQL, B3GNT5, RSAD2, SGTB, MPHOSPH6, UTP14A, PABIR3, EEF1D, DNPH1, LIN28B, PRPF6, PFKFB3, RHBDD2,
TRIM38, PABPN1, NFKBIZ, TEX30, RAP1GAP, RBBP9, FNTB, ZNF10, TAGLN2, HSPB2, MAP4K1, PAN3, ZSCAN32, SPATS2, ABHD18, RCOR1, UBALD1, CD8A, CRKL, SUGT1, INTS5, TOMM20, ZNF710, MCM3AP, USP10,
REDIC1, SSR3, ALDH3B1, KRT19, CYBRD1, TOP3A, RBM25, PRRC2C, CD226, SEPTIN2, HEBP2, STRN, LRRC7, CENPBD1P, UQCRQ, PSTK, ANG, TNFSF12, CRELD1, COMMD3-BMI1, ATP2B4, RAB12, ZNF83, TSPAN1, PCED1B,
ARV1, ISY1, ZNF697, CYTH3, PGM2, ZNF558, PTPN12, MEF2D, COG2, ITPRIP, USE1, LUC7L, TEX14, GADD45G, SMCR8, GULP1, DTYMK, TXNDC17, YIPF1, FGGY, GATAD2B, PSIP1, TRIB1, HYOU1, ZBED5,
C17orf75, PRR13, TFDP2, TRIM44, ZAR1L, SRGAP3, MMADHC, CUL5, RPN1, CD2AP, TRNAU1AP, USP38, ROMO1, EPHX1, ANKRD11, UBXN6, CCDC71L, SLC7A11, CPSF6, PHAF1, SNX1, PIAS3, FASN, MAP7D1, PPP1CC,
ADAM9, SUCO, LINC02694, SEMA4C, BPHL, ECI2, QSOX1, SCFD1, TYROBP, KCTD15, GFER, MTHFD2, TET3, ANKRD52, AP4E1, TBC1D19, PPFIBP2, NR2C2AP, RPS2, TEX15, SLC10A3, BRD3, FNDC3A, EID2B, TPCN1,
DGAT2, SRRM3, LBH, NUP54, MAST4, OIP5, RPE, PPP1CB, GIN1, ZNF14, NATD1, MYEOV, CCDC77, PKIG, PANK2, YPEL1, NSUN4, PROSER2, GOLGB1, SOCS3, IGFL4, TLCD4, ZNF417, DYNLT1, SPEN,
POLR2D, FASTKD1, CCT2, KRTAP10-5, RASAL2, PGBD3, C5orf15, KATNA1, CBX6, CRYBG3, KBTBD7, ATP13A1, CHD6, JMJD4, MKRN2, ACSM3, HTATIP2, RAB3GAP1, PLEKHH1, AARS2, TENT5B, OTULIN, STIM2, LRP6, ZNF354A,
CLOCK, RAB32, MUTYH, JUND, FAM227A, ZYX, HELB, PIK3AP1, PNRC2, ILK, DHX9, THOP1, CNP, EIF1B, DIXDC1, P2RX1, TNIK, NOC3L, STRIP2, DCBLD2, HIPK2, SUMO1, SFXN2, TFB2M, KNL1,
GABPB1, IPO9, TBKBP1, CHMP6, MCRIP2, PINK1, CCDC88A, SETX, NFYC, ADIPOR2, SUPT16H, MAF1, COPG1, MAU2, PPP1R16B, SCAMP1, RING1, ZNF248, SLC2A2, IPMK, SLC35B3, PPP1R15A, POLE, LRATD2, USP12,
TUBB6, TLCD3B, ENOPH1, SACK1A, PPP1R9B, ANAPC5, BCR, MAGI3, UQCC2, PRPSAP2, TMPO, INO80B-WBP1, KDF1, PIGL, C11orf68, LSM3, TNKS, STK36, NDUFA9, GCH1, IFT88, IL5, ARHGEF3, C16orf95, CALHM5,
HCFC2, PTPN6, ALKBH1, MEIS2, EREG, CDKL3, CRYBG1, CRIPTO, ERRFI1, DNAAF6, DNASE2, NAPA, PROCA1, ALPK1, CLU, FBXL17, TMEM60, CEP85, RPF1, ZNF789, ERBB2, MS4A6A, FCRLA, RARA, NGRN,
ACACA, NUP210, IGSF9, TLK2, TMPRSS9, ZFYVE27, RLF, SYNGR3, MRPL50, FYTTD1, FHIP2B, MTMR9, ZNF775, MBTPS1, CHMP4C, SLC25A14, DLST, SLC20A1, MARK4, CIAO3, SEH1L, FAM149B1, MAPRE2, TCF4, ERAL1,
ZNF577, PHF13, PRKCG, BFSP1, CDC25C, PLAAT5, PMAIP1, SNRPG, VPS26C, DAP3, EDEM1, F11R, KCNK1, PPP2R5A, SETD4, TRMT1, KRTAP10-6, MCF2L2, MPLKIP, HTD2, ERCC5, REV1, GYPC, RIT1, WBP2,
HOXB4, REV3L, PARP14, CXorf58, CNOT6L, NDUFB5, GYPE, SULT2A1, EGLN2, PPM1G, SLC9D1, CEACAM19, INAFM1, PPAT, DDX28, PNMT, POGLUT3, CRPPA, ANXA4, NXN, OGFOD3, CDS2, KDM5B, USP15, HDAC7,
TCN1, ATP6V1F, DCAF16, IGLV3-19, HIGD1A, STMN1, ZNF570, ACADM, PRPF38A, PIK3R4, CCND3, ACTN2, HADH, ACTN1, GABARAPL2, SCG3, PHF2, SNX33, CCDC163, GOLT1B, CPE, HINT3, MOGS, ABCC4, MED25,
ELOVL1, ABHD3, ZSCAN12, ARL16, RAP2A, STK3, SP2, PIDD1, CLDN7, C1RL, SYNGR4, CD53, EP400, PPP2R2D, LANCL2, ILRUN, CDCA2, HEMK1, TESK1, DOP1A, SAR1B, TMEM233, NOL8, PIWIL4, RPL23,
GOLGA7, HECTD3, SPINK4, TMX2, SRGN, ABCD2, GPR3, DEK, LRAT, C22orf46P, CHMP1B, PHF3, NCAM2, CCDC125, CFDP1, UGP2, TMEM50B, BAIAP2L1, ATMIN, KIF5B, MMRN2, OTUD4, DDX3X, ATP2A2, METTL25,
TMEM126B, IGLV1-47, DNPEP, ZNHIT6, HSCB, ZNF579, RHOC, ZDHHC8, NUP214, ACTN3, ZC3H15, SYNRG, DGUOK, CELF3, EPB41L2, ICAM5, DENND1A, RLIM, FAAP20, NUDCD3, SIVA1, ELK4, MAFG, COX16, GGNBP2,
CCNL1, CCDC6, SNRNP200, MAP1LC3B, SNX13, CDT1, WBP11, RBBP7, POLG2, GLI4, POLR1H, CIC, PLCD1, SAC3D1, MATR3, RAB18, LRMDA, MAN1A1, SPIRE1, VPS13D, G3BP2, ITPRIPL2, CRK, UBXN4, ZNF584,
SLC35D2, TPRA1, SLC25A35, NFE2L2, NUDT17, TESMIN, AFF1, ZBTB6, CHCHD5, APIP, TEC, PPA1, FOXK2, MOB3B, BHLHE40, LEKR1, TCFL5, PCSK9, TIMM13, GPBP1, COX6B1, WHR1, SP5, VMA21, TRAPPC10,
THADA, ZNF282, OOSP4A, SPTAN1, LIMS1, POLDIP2, PRR9, TNFAIP1, NCKAP1L, LYPLAL1, PRDM10, DHDH, UFL1, MIIP, GDF3, PDZK1IP1, NECAP2, EXOC5, YTHDF2, PPIP5K2, COQ2, NYAP1, ARK2N, PARD6B, TNFRSF8,
CCDC18, CCDC124, BLMH, NUDT18, TTC4, SPCS2, TM7SF3, ZMIZ1, HAGH, MYOM3, STX3, ZNF75D, PTCH1, USP37, FAM47E, MGME1, NFATC3, FAM168B, EMC4, NUDCD1, SERTAD1, MRM2, CSNK2B, FBLN2, SLC39A14,
RAB7A, FAM216A, NOP16, DPP8, ZBTB33, FGD6, FOXP1, SQOR, FZD4, SLC35D1, DAGLB, SH3BP1, H2BC9, RGL2, ZBTB7B, ATAD3A, ING5, CYB561A3, PCDH9, CAPS2, LNP1, RLN3, LDAH, SPATA31A6, ACSF3,
SPAG9, DCLRE1C, DHX57, STYXL1, TPM4, TRAPPC6B, TMPRSS12, FOXRED2, ULK3, ATAD5, SMARCC1, ETNK1, CMPK1, TCF25, MCM6, RAD23B, SIRT5, THTPA, ELAVL3, HECA, BORCS8, KREMEN1, TMPRSS11F, PPP1R15B, FSAF1,
ANKZF1, SLC25A37, SCG5, GPR85, DAXX, ATP6V0E2, PHYH, KLHDC2, TXLNA, RNF168, WDR33, BUD13, POC1B, BTBD19, GOT1, SLC68A1, LTAP1, PDE11A, RPL9, THUMPD1, ARID3A, NDUFV1, MATCAP1, PPIH, RARS1,
IGF1, RHBDD3, RRBP1, TAFA2, MAPKAPK5, CCDC7, METTL4, DNAI2, HERPUD2, RAB11FIP2, SEC22B, SLTM, ZGRF1, HSPB1, ADD1, FIS1, NAA50, C19orf38, MELTF, EXPH5, CTC1, TMEM161B, PAAF1, USP8, PEAR1,
SLC30A7, CAAP1, ZNF160, TEX9, SMG6, PGBD4, USPL1, UBTD2, FBF1, NUP107, SNX11, AIFM1, MAPDA, NDUFAF1, DIO1, DMXL2, EEF1A1, TAP2, PLSCR2, MICALL1, DCPH1, SMC3, LSM10, LBHD1, ZNHIT2,
C2orf76, MAMDC4, FTH1, MAD2L1, RNH1, FZD2, CEP19, ATF2, BRD7, ACACB, STK38, TSGA10, GOT2, SUV39H1, WNK4, ECHDC3, IWS1, ACVR2A, TANC1, ARRDC4, ATF7, RWDD2A, CCNG2, FAM76B, STIL,
ACYP1, NBPF1, CPNE7, PKD1, ZNF438, MTIF3, ZBTB22, KCNB1, MPV17L2, PNPT1, ZNF12, SEPTIN3, CKAP2, AIG1, FPR3, HGH1, PIK3CA, BPGM, C3AR1, PEMT, MORC2, FAM227B, HPS1, TDRD7, SS18,
NIPAL1, BTN3A1, TMEM154, CNIH4, NDUFS3, HSDL2, SLBP, CARD10, VPS35, TMEM239, DCTN4, ULBP1, ANO6, CSF1, SURF4, ZNF410, OGT, ZNF8, OGFOD2, LCOR, TMPRSS11B, EPOP, UBXN8, R3HCC1, CHP1,
CLTB, PRP4K, PSMD9, ARFIP2, GYPA, ZC3H6, VAMP2, PDE3B, MED16, MBD3L1, SYT17, MITD1, TUBB4A, SMARCD1, ENTR1, GSTM4, SLC25A16, WBP4, FOXO1, BAIAP3, DYNLT3, AMDHD2, H2BC4, MINDY1, PRSS27,
CHGB, NUP43, WDR12, WRAP53, GTF2H1, EMC7, DNAJA3, FRS3, NUP93, KIRREL2, LCA5L, UBE3A, KIF13B, INTS1, WDR53, FBXO8, MTRES1, CNOT3, BLOC1S3, CLCN6, ANKRD37, SNX10, MDM2, DNALI1, BSND,
GABRE, KIAA1958, HLCS, CIZ1, UBE2A, SETDB2, SLFN12, POLDIP3, ZNF572, RBIS, SMOX, IER2, SOX7, TNFRSF12A, RBM10, ZNF587B, SPRED2, ANKRD53, CTBP2, CLCA1, AFG1L, EEA1, RSL24D1, CDC26, ALDH1L1,
CITED2, TRAPPC2, FANCE, LSS, ZNF266, TJP3, SOST, ZKSCAN3, IFNGR1, POT1, ZNF770, PHF5A, ZNF226, TAF10, TEAD2, DERL2, KRT8, TEX261, GARS1, METTL5, LENEP, B3GNT2, METTL26, NCEH1, AKR1D1,
PSMA7, PARPBP, AHI1, UTP4, CPED1, ARL2BP, STK11IP, GADD45B, AKR1A1, MLH1, SLC25A24, NUDT8, ZNF284, DECR1, PPRC1, MYC, PDK3, TOMM6, H2AX, SYCP2L, STX18, NSMCE3, CAPN15, EIF5A2, FPGS,
SECISBP2, RCOR3, DIP2A, IL20, METTL18, EFCAB14, SPAST, C12orf76, SRRM2, CRLS1, RBX1, DGKA, CCDC134, KHDC4, SNX30, CEP89, FBXO15, ZNF623, H2AC7, ZNF576, PCDHGA3, YBEY, CLIC2, PRAM1, MACO1,
ANAPC13, CHURC1, ELAVL1, FAM219B, RESF1, SRD5A3, ARHGAP1, BSDC1, PTP4A2, MBIP, SDE2, HDAC6, LTN1, CELSR2, CITED1, PRPF38B, CSRNP2, FAM3C, ZNF628, TUBGCP3, UQCR11, HPN, PITHD1, ATP8B2, ALKBH8,
LPIN2, SERTAD3, KLHDC1, PNISR, ATAD2B, ZNF2, TLR6, IFT122, LRRC47, COP1, MLF1, TRIM33, AP3M2, ETFDH, SGO1, TGIF2, INSIG1, RUFY4, PROB1, NUP58, MDC1

Transcription factor: SOX6 (SRY-box transcription factor 6)
